Organism: Caenorhabditis elegans
Source: Gene Ontology annotations
Aspect: biological process
Evidence codes: IBA biological aspect of ancestor; IMP mutant phenotype

Genes annotated directly (2):
- rbbp-5 (Retinoblastoma-binding protein homolog 5): involved in, IMP PMID:21455483
- met-2 (Histone-lysine N-methyltransferase met-2): involved in, IBA

Further genes annotated to more specific terms (70):
- baz-2 (Bromodomain adjacent to zinc finger domain protein 2)
- btf-1 (BTAF (TBP-associated factor) homolog)
- cec-1 (Chromo domain-containing protein cec-1)
- cec-3 (Chromo domain-containing protein cec-3)
- cec-6 (Chromo domain-containing protein)
- csb-1 (DNA repair and recombination protein RAD54-like)
- D1053.2 (Histone-lysine N-methyltransferase, H3 lysine-79 specific)
- dot-1.1 (Histone-lysine N-methyltransferase, H3 lysine-79 specific)
- dot-1.2 (Histone-lysine N-methyltransferase, H3 lysine-79 specific)
- dot-1.3 (Histone-lysine N-methyltransferase, H3 lysine-79 specific)
- dot-1.4 (Histone-lysine N-methyltransferase, H3 lysine-79 specific)
- dot-1.5 (Histone-lysine N-methyltransferase, H3 lysine-79 specific)
- hat-1 (Histone acetyltransferase type B catalytic subunit)
- hda-1 (Histone deacetylase 1)
- hda-2 (Putative histone deacetylase 2)
- hda-3 (Histone deacetylase)
- his-12 (Histone H2A)
- his-16 (Histone H2A)
- his-19 (Histone H2A)
- his-21 (Histone H2A)
- his-3 (Histone H2A)
- his-30 (Histone H2A)
- his-33 (Histone H2A)
- his-35 (Histone H2A)
- his-43 (Histone H2A)
- his-47 (Histone H2A)
- his-51 (Histone H2A)
- his-53 (Histone H2A)
- his-57 (Histone H2A)
- his-61 (Histone H2A)
- his-65 (Histone H2A)
- his-68 (Histone H2A)
- his-7 (Histone H2A)
- hpl-1 (Chromobox protein homolog hpl-1)
- hpl-2 (Chromobox protein homolog hpl-2)
- htas-1 (Histone H2A)
- htz-1 (Histone H2A.V)
- ifa-1 (Intermediate filament protein A;Intermediate filament protein ifa-1)
- ifa-3 (Intermediate filament protein ifa-3)
- ifa-4 (Intermediate filament protein ifa-4)
- ifb-1 (Intermediate filament protein ifb-1)
- ifb-2 (Intermediate filament protein ifb-2)
- ifc-1 (Intermediate filament protein ifc-1)
- ifc-2 (IF rod domain-containing protein;Intermediate Filament, C;Intermediate filament protein ifc-2)
- ifd-1 (Intermediate filament protein ifd-1)
- ifd-2 (Intermediate filament protein ifd-2)
- ifp-1 (Intermediate filament protein ifp-1)
- isw-1 (Chromatin-remodeling complex ATPase chain isw-1)
- lmn-1 (Lamin-1)
- mbd-2 (Methyl-CpG binding protein 2/3 C-terminal domain-containing protein)
- mes-2 (Histone-lysine N-methyltransferase mes-2)
- mes-4 (Histone-lysine N-methyltransferase mes-4)
- mes-6 (Polycomb protein mes-6)
- mrg-1 (Mortality factor related protein 1)
- mua-6 (Intermediate filament protein ifa-2)
- nrde-2 (Nuclear exosome regulator NRDE2)
- pqn-15 (Prion-like-(Q/N-rich)-domain-bearing protein)
- prg-1 (Piwi-like protein 1)
- rde-1 (Piwi domain-containing protein)
- rrf-3 (RNA-directed RNA polymerase)
- rrp-8 (Ribosomal RNA-processing protein 8)
- set-1 (Histone-lysine N-methyltransferase set-1;SET domain-containing protein)
- sir-2.1 (NAD-dependent protein deacetylase sir-2.1)
- smrd-1 (SWI/SNF-related matrix-associated actin-dependent regulator of chromatin subfamily A containing DEAD/H box 1 homolog)
- sosi-1 (DNA2/NAM7 helicase helicase domain-containing protein)
- swsn-4 (SWI/SNF chromatin remodeling complex core catalytic subunit swsn-4)
- tdrd-3 (Survival of motor neuron-related-splicing factor 30;Tudor domain-containing protein)
- wago-4 (Argonaute protein wago-4)
- Y75B8A.31 (FAM172 family protein homolog Y75B8A.31)
- znfx-1 (NFX1-type zinc finger-containing protein 1 homolog)

GO term: heterochromatin organization
Any process that results in the specification, formation or maintenance of the physical structure of eukaryotic heterochromatin, a compact and highly condensed form of chromatin.
Identifier: GO:0070828
Synonyms: heterochromatin organisation
Parent terms: is a chromatin organization
Child terms with annotated genes: heterochromatin formation (70)
